Organism: Arabidopsis thaliana
Source: Gene Ontology annotations
Aspect: biological process
Evidence codes: IEP expression pattern; IMP mutant phenotype

Genes annotated directly (6):
- GRP5 (glycine-rich protein 5): involved in, IEP PMID:2152168
- SUS1 (sucrose synthase 1): acts upstream of or within, IEP PMID:8220487
- CIPK15 (CBL-interacting protein kinase 15): involved in, IEP PMID:37810036
- AMT1;1 (ammonium transporter 1;1): involved in, IEP PMID:37810036
- ADH1 (alcohol dehydrogenase 1): involved in, IEP PMID:26566261
- AT2G47090 (zinc ion binding/nucleic acid binding protein): acts upstream of or within, IMP PMID:33616649

GO term: response to flooding
Any process that results in a change in state or activity of a cell or an organism (in terms of movement, secretion, enzyme production, gene expression, etc.) as a result of a stimulus indicating flooding, short-term immersion in water.
Identifier: GO:0009413
Parent terms: is a response to stress; is a response to water
